# RAX2 (retina and anterior neural fold homeobox 2)

Organism: Homo sapiens
Source: ChEA3 tissue library, brain
Content: genes co-expressed with the factor in samples of this tissue

Co-expressed genes (300):
SETP16, COLEC11, TMEM105, CD300LD, ACOXL, KIR3DX1, IKZF3, FOXL2NB, POTED, TCF23, LRRC74B, GPRASP3P1, UGT2A1, RP11-515E23.1, TCP10L3, AKR1B15, SLFN12L, RP11-749H20.3, OR4K5, AC006160.8, USHBP1, RP11-524L6.4, OR52A1, CCDC70, CTCFL,
CFAP69, UGT1A1, BIRC8, RPL5P21, PABPC1P11, CASP14, SYCP1, LECT2, VIRMA, SIRPB3P, RP11-456P18.2, BTNL3, OLA1P3, FRG2B, LDHAL6CP, GPR157, CTD-2311M21.2, GALR1, ACSM2B, AC090154.1, PRRG4, ACSM2A, HCAR1, CA6, ASB4,
SHISAL2A, KCP, CNOT9, RP11-159F24.2, CLCN3P1, TNFRSF9, TRAPPC3L, EFCAB5, AC131263.1, NCMAP, RPL35AP31, IQANK1, RP1-76C18.1, GGT6, IYD, NCF1, SLC34A2, SLC22A25, TMPRSS11B, FCAR, ZNF670-ZNF695, AC008072.1, OR7D2, CIROZ, RP11-286N22.8,
SEC14L6, AC073551.1, AL365202.1, KCNE4, ADGRD2, BRD7P1, CHP2, MYOM3, CCDC27, RP11-455G16.1, CTD-2206N4.4, UGT1A7, AC016712.1, SLC25A5P3, FYB2, CATSPERB, ASZ1, MARCKSL1P2, SKIL, DELEC1, RP11-44F14.1, CRIP1P4, RP11-115A15.4, TCAF2, STMND1,
ACTL11P, ACBD3, KLRK1, ZNF334, RP11-568K15.1, KCNK6, OR4E2, INSL6, GU182353.1, IL21R, PGBD4, RP4-592A1.4, TEX35, PNLIPRP1, METTL21EP, DOCK8-AS1, SLC30A2, ATP8B3, POU2F3, RP11-382B18.3, MTCO1P7, TPRXL, RDH16, SMC3, CABP4,
GCSAML, TIMELESS, PTGIR, CDH17, LY9, SIGLEC10, AC007040.11, ARHGAP15, ARL17B, ZNF665, ERHP1, F2RL3, IL6R, VNN3P, GADL1, RP11-484L7.2, AP002962.1, RP11-343H5.4, KCTD9, VWA5B1, SLIRP-OT1, POU2AF1, GUSBP4, PGAM1P13, FBXO48,
ZNF286A, NANOG, IL2RA, PATE2, TMEM154, GDF5-AS1, PDE6A, PSMA2, CASP10, NXNL2, DYNAP, CNGB1, MTCYBP15, ZNF969P, IL12RB1, RP11-172C16.4, KLK11, PARP15, KLRD1, RICTOR, FFAR2, CFAP107, TASL, MTATP6P9, LINC02898,
CELA2A, C5AR2, NEURL3, RXYLT1, RP11-252A24.2, BMP3, FCN1, AC109829.2, CLN3, ARHGAP19-SLIT1, CTD-2233C11.3, SLC25A45, ZCCHC10, MGAT4EP, ACTG1P9, ORC1, CYP1A2, MCOLN3, PKD1L2, WHAMMP3, GSTO2, AP006285.1, AP006285.2, EFCAB3, RP11-219H23.2,
TMEM236, SRRM1, HSD17B2, HMGB1P8, G6PC1, MOSPD2, KRT76, AC004824.1, AC004824.2, NLRP12, ZNF793, AMD1P4, SACK1F, RP11-460G11.2, MZB1, PBOV1, ADGRF1, RP5-1000K24.2, RP11-359P18.5, LYPD2, HNF4A, ANGPT4, RGPD5, BOD1P2, CCL28,
RP1-72A23.3, FCRL2, NUGGC, PINLYP, ZNF350, KCNE1, LIX1, TRIM73, HNRNPCL1, HNRNPDL, LILRA2, OPRM1, PROSER3, TLCD2, C1orf56, ZNF385C, GIPR, C4BPB, ACTR3BP3, MR1, RNF125, EBF2, EPPIN, ZNF485, GSG1,
IQCF3, KCTD9P6, TMEM213, SLC14A2, RP11-10O17.1, AOX2P, RP11-798G7.4, COX18, NSMCE2, SUMF1, TMPRSS4, GSDMA, RP5-1092L12.2, SLC26A6, APELA, SIAH1P1, DUOX2, HTN1, MTPAP, WFDC1, OR2V2, ZC3H11D, IVNS1ABP, POTEC, RNF223,
SMIM31, FCRL5, TMC7, PCDHA4, SFTPB, SLC5A5, ANKLE1, SNX29P2, REXO1L1P, SLC47A1, SERPINA10, PLA2G2D, KIF6, ZNF716, KIAA2012, ZNF548, RP11-203I2.2, ZNF662, PRDM14, SCIN, ZNF417, ANKRD10, MDM4, LAT2, TRIM7
